Organism: Candida dubliniensis CD36
Source: Gene Ontology annotations
Aspect: biological process
Evidence codes: IEA electronic annotation

Genes annotated directly (1):
- CD36_15810 (uncharacterized protein): acts upstream of or within, IEA

GO term: lysosome organization
A process that is carried out at the cellular level which results in the assembly, arrangement of constituent parts, or disassembly of a lysosome. A lysosome is a cytoplasmic, membrane-bounded organelle that is found in most animal cells and that contains a variety of hydrolases.
Identifier: GO:0007040
Synonyms: lysosome organisation
Parent terms: is a lytic vacuole organization
